Organism: Homo sapiens
Source: HGNC gene groups

Members (5):
STEAP2, STEAP3, STEAP1B, STEAP4, STEAP1

Gene group: STEAP family (STEAP)
The STEAP proteins are essential transmembrane metalloreductases that facilitate the reduction of copper and iron. References: PMID:22804687, PMID:22522456, PMID:40185436.
Identifier: HGNC group 1324
